# acetylcholine secretion

Organism: Sus scrofa
Source: Gene Ontology annotations
Aspect: biological process
Evidence codes: ISS sequence or structural similarity

The regulated release of acetylcholine by a cell.

Genes annotated directly (1):
- SLC44A4 (solute carrier family 44 member 4): involved in, ISS

Identifier: GO:0061526
Parent terms: is a acetylcholine transport; is a signal release
